FXYD2 (Homo sapiens): relations recorded in curated interaction databases

FXYD2 interacts with ATP1A1 (IntAct/HPRD) [PMID 11832419, 21228272]; ATP1B1 (IntAct) [PMID 21228272]; ERGIC3 (IntAct/BioGRID) [PMID 32296183]; SGTA (IntAct/BioGRID) [PMID 32296183]; SLC22A1 (BioGRID) [PMID 31318583]; SLC22A2 (BioGRID) [PMID 31318583].
FXYD2 is in a complex with ATP1A1 (IntAct) [PMID 14681455, 18075585, 19542013, 21228272, 25772291, 35803952 and 1 more]; ATP1B1 (IntAct) [PMID 14681455, 18075585, 19542013, 21228272, 25772291, 35803952 and 1 more].